Curated gene-disease associations, DisGeNET
Organism: Homo sapiens

MULTIPLE CONGENITAL ANOMALIES-HYPOTONIA-SEIZURES SYNDROME 3: PIGT
MULTIPLE FIBROADENOMAS OF THE BREAST: PRLR
MULTIPLE JOINT DISLOCATIONS, SHORT STATURE, AND CRANIOFACIAL DYSMORPHISM WITH OR WITHOUT CONGENITAL HEART DEFECTS: B3GAT3, CHST3
MULTIPLE MITOCHONDRIAL DYSFUNCTIONS SYNDROME 1: NFU1
MULTIPLE MITOCHONDRIAL DYSFUNCTIONS SYNDROME 2 WITH HYPERGLYCINEMIA: BOLA3
MULTIPLE MITOCHONDRIAL DYSFUNCTIONS SYNDROME 3: IBA57
MULTIPLE MITOCHONDRIAL DYSFUNCTIONS SYNDROME 4: ISCA2
MULTIPLE MITOCHONDRIAL DYSFUNCTIONS SYNDROME 5: ISCA1
MULTIPLE MITOCHONDRIAL DYSFUNCTIONS SYNDROME 6: PMPCB
MULTIPLE SELF-HEALING SQUAMOUS EPITHELIOMA, SUSCEPTIBILITY TO: TGFBR1
MULTIPLE SYNOSTOSES SYNDROME 2: GDF5, DMP1
MULTIPLE SYNOSTOSES SYNDROME 4: GDF6
MULTIPLE SYSTEM ATROPHY 1, SUSCEPTIBILITY TO: COQ2
MULTISYSTEMIC SMOOTH MUSCLE DYSFUNCTION SYNDROME: ACTA2, COL5A2
MUNGAN SYNDROME: RAD21, TXNDC15
MUSCULAR DYSTROPHY, AUTOSOMAL RECESSIVE, WITH CARDIOMYOPATHY AND TRIANGULAR TONGUE: LIMS2
MUSCULAR DYSTROPHY, CONGENITAL, 1C: FKRP
MUSCULAR DYSTROPHY, CONGENITAL, DAVIGNON-CHAUVEAU TYPE: TRIP4
MUSCULAR DYSTROPHY, CONGENITAL, LMNA-RELATED (disorder): LMNA
MUSCULAR DYSTROPHY, CONGENITAL, WITH CATARACTS AND INTELLECTUAL DISABILITY: INPP5K
MUSCULAR DYSTROPHY, LIMB-GIRDLE, AUTOSOMAL DOMINANT 1: DNAJB6
MUSCULAR DYSTROPHY, LIMB-GIRDLE, AUTOSOMAL RECESSIVE 21: POGLUT1
MUSCULAR DYSTROPHY, LIMB-GIRDLE, AUTOSOMAL RECESSIVE 23: LAMA2
MUSCULAR DYSTROPHY, LIMB-GIRDLE, TYPE 1C: CAV3
MUSCULAR DYSTROPHY, LIMB-GIRDLE, TYPE 1E: DES, DNAJB6
MUSCULAR DYSTROPHY, LIMB-GIRDLE, TYPE 1F: TNPO3
MUSCULAR DYSTROPHY, LIMB-GIRDLE, TYPE 2B: DYSF
MUSCULAR DYSTROPHY, LIMB-GIRDLE, TYPE 2I: FKRP
MUSCULAR DYSTROPHY, LIMB-GIRDLE, TYPE 2J: TTN
MUSCULAR DYSTROPHY, LIMB-GIRDLE, TYPE 2L (disorder): ANO5
MUSCULAR DYSTROPHY, LIMB-GIRDLE, TYPE 2M: FKTN
MUSCULAR DYSTROPHY, LIMB-GIRDLE, TYPE 2Q: PLEC
MUSCULAR DYSTROPHY-DYSTROGLYCANOPATHY (CONGENITAL WITH BRAIN AND EYE ANOMALIES), TYPE A, 10: RXYLT1
MUSCULAR DYSTROPHY-DYSTROGLYCANOPATHY (CONGENITAL WITH BRAIN AND EYE ANOMALIES), TYPE A, 11: B3GALNT2
MUSCULAR DYSTROPHY-DYSTROGLYCANOPATHY (CONGENITAL WITH BRAIN AND EYE ANOMALIES), TYPE A, 12: POMK
MUSCULAR DYSTROPHY-DYSTROGLYCANOPATHY (CONGENITAL WITH BRAIN AND EYE ANOMALIES), TYPE A, 13: B4GAT1, B3GNT2
MUSCULAR DYSTROPHY-DYSTROGLYCANOPATHY (CONGENITAL WITH BRAIN AND EYE ANOMALIES), TYPE A, 14: GMPPB
MUSCULAR DYSTROPHY-DYSTROGLYCANOPATHY (CONGENITAL WITH BRAIN AND EYE ANOMALIES), TYPE A, 2: POMT2
MUSCULAR DYSTROPHY-DYSTROGLYCANOPATHY (CONGENITAL WITH BRAIN AND EYE ANOMALIES), TYPE A, 3: POMGNT1
MUSCULAR DYSTROPHY-DYSTROGLYCANOPATHY (CONGENITAL WITH BRAIN AND EYE ANOMALIES), TYPE A, 5: FKRP
